microRNA set: otolith morphogenesis (GO:0032474)
Species: Homo sapiens
Database: miEAA, GO Annotations indirect mature

microRNAs (47):
hsa-miR-497-3p hsa-miR-4257 hsa-miR-607 hsa-miR-4522 hsa-miR-665 hsa-miR-4655-5p hsa-miR-3672 hsa-miR-6851-5p hsa-miR-4252 hsa-miR-6860 hsa-miR-873-3p hsa-miR-1252-3p hsa-miR-3612 hsa-miR-759 hsa-miR-2467-3p hsa-miR-196a-3p hsa-miR-1285-3p hsa-miR-6862-5p hsa-miR-455-3p hsa-miR-3689d hsa-miR-5586-3p hsa-miR-4802-5p hsa-miR-4797-5p hsa-miR-140-3p hsa-miR-4695-5p
hsa-miR-1910-3p hsa-miR-6511a-5p hsa-miR-1827 hsa-miR-3664-5p hsa-miR-377-5p hsa-miR-4253 hsa-miR-4698 hsa-miR-4748 hsa-miR-6807-5p hsa-miR-4464 hsa-miR-3646 hsa-miR-6086 hsa-miR-3622b-5p hsa-miR-3187-5p hsa-miR-6499-3p hsa-miR-6840-3p hsa-miR-5189-5p hsa-miR-8063 hsa-miR-612 hsa-miR-6864-3p hsa-miR-6516-5p hsa-miR-650
